Disease: spermatogenic failure 21
Species: Homo sapiens
Database: Alliance of Genome Resources disease annotations
Description: A male infertility due to acephalic spermatozoa that is characterized by acephalic spermatozoa, reduced sperm number and impaired sperm motility that has material basis in homozygous mutation in the BRDT gene on chromosome 1p22.
Identifier: DOID:0070163
Synonyms: BRDT-RELATED CONDITION; SPGF21
Parent terms: is a autosomal recessive disease; is a male infertility due to acephalic spermatozoa
Evidence codes: IAGP association of genotype and phenotype

Associated genes (1):
- BRDT (bromodomain testis associated): implicated, IAGP
